MGI Mammalian Phenotype 2017
Organism: Mus musculus
Source: Enrichr
Each entry lists genes associated with a phenotype.

Edn2, Ryr1, Mmut, Slc4a4, Slc26a7 (MP:0003030 acidemia)
Abcb4, Sec61a1, Amfr, Relb, Trp53 (MP:0003046 liver cirrhosis)
Mmp14, Il1r1, Enam, Itga11, Sp6 (MP:0003053 delayed tooth eruption)
Hba-a1, Hbb-b1, Slc25a25 (MP:0003060 increased aerobic running capacity)
Cap2, Cacna1s, Cacna1c, Pygm, Dmd, Ppard, Slc25a25 (MP:0003061 decreased aerobic running capacity)
Jag1, Shh, Tbx10, Chd7, Pou3f4, Gli3 (MP:0003069 abnormal superior semicircular canal morphology)
Rtn4r, Prkcd, F12, Apoe, Plat, Kcnk2, Ptgs2 (MP:0003075 altered response to CNS ischemic injury)
Tbx21, Tyrobp, Cd247, Cd244a (MP:0003080 increased natural killer cell mediated cytotoxicity)
Lmna, Sgcg, Mapt, Rps6kb1, Flnc, Gars1, Ttn, Rnd3 (MP:0003083 abnormal tibialis anterior morphology)
Il6, Cxcr4, Six1, Gab1, Met, Lbx1, Myf5 (MP:0003090 abnormal muscle precursor cell migration)
Lum, Tgfb2, Col5a2, Col8a1, Col8a2, Chst5, Lgr4 (MP:0003092 decreased corneal stroma thickness)
Comp, Col1a1, Col14a1, Fmod (MP:0003098 decreased tendon stiffness)
Gja1, Six1, Hras (MP:0003108 short zygomatic bone)
Eya1, Tshz1, Msx1, Hoxa2 (MP:0003110 absent malleus processus brevis)
Pthlh, Pth, Cyp27b1, Vdr (MP:0003112 enlarged parathyroid gland)
Igf2r, Snrpn, Kcnq1ot1, Arid4a, Gnas, Axin1, H19, Hdac8 (MP:0003121 genetic imprinting)
Efnb2, THUMPD3-AS1, Fgf10, Sp8, Ephb2, Fkbp4, Hoxa13 (MP:0003124 hypospadia)
Efnb2, Nog, Wdpcp (MP:0003125 abnormal septation of the cloaca)
Igf2r, Chd7, Rora (MP:0003126 abnormal external female genitalia morphology)
Oca2, Eda, Ace2, Mc1r, Sox2, Elovl3, a, Mitf (MP:0003136 yellow coat color)
Prrx1, Ift140, Foxi3, Gsc, Fgfr1, Ece1, Gli2, Tfap2a (MP:0003138 absent tympanic ring)
Zeb1, S1pr2, Pcdh15, Atg4b, Slc26a4, Tecta, Atg5, Oc90 (MP:0003143 enlarged otoliths)
Atf2, S1pr2, Slc26a4, Tecta, Oc90 (MP:0003144 decreased otolith number)
Adgrv1, Gbx2, Slc26a4, Pax2 (MP:0003146 absent cochlear ganglion)
Tbx1, Eya1, Six1, Foxi1, Pax2 (MP:0003147 absent cochlea)
Otoa, Thrb, Myo6, Mcoln3, Tecta (MP:0003150 detached tectorial membrane)
Tub, Pcdh15, Atp2b2, Fgfr3, Pou4f3 (MP:0003151 absent tunnel of Corti)
Map3k1, Aadat, Ctnnb1, Limk2, Gpr37l1, Inhbb, Frem1 (MP:0003153 early eyelid opening)
Ednrb, Cdkn1c, Sall3, Foxf2, Hoxa3, Tshz1, Bmp7 (MP:0003154 abnormal soft palate morphology)
Lmna, Fendrr, Col19a1, Hoxc4 (MP:0003159 abnormal esophageal smooth muscle morphology)
Col19a1, Nog, Irf6, TP63 (MP:0003160 abnormal esophagus development)
Zeb1, Bmp4, Eya1, Chd7, Fgf10, Lrig3 (MP:0003162 decreased lateral semicircular canal size)
Eya1, Gbx2, Chd7, Fgf10, Hoxa1, Ntn1, Fgf3, Hmx3 (MP:0003163 absent posterior semicircular canal)
Zeb1, Efnb2, Eya1, Chd7, Lrig3 (MP:0003164 decreased posterior semicircular canal size)
Gbx2, Fgf10, Hoxa1, Fgf3 (MP:0003165 absent superior semicircular canal)
Tgfb2, Dlx5, Fgf3 (MP:0003168 abnormal scala vestibuli morphology)
Zeb1, Tmc1, Kcnj10, Mitf, Fgf3, Slc26a4, Pax2, KCNE1B (MP:0003169 abnormal scala media morphology)
a, Myo5a, Mitf, Hprt1, Mbp (MP:0003171 phenotypic reversion)
Gnptab, M6pr, Nagpa (MP:0003174 increased lysosomal enzyme secretion)
Gpx3, Lrp2, Secisbp2 (MP:0001775 abnormal selenium level)
